GO term: cerebellar Purkinje cell layer development
Species: Mus musculus
Database: Gene Ontology annotations
Description: The process whose specific outcome is the progression of the cerebellar Purkinje cell layer over time, from its formation to the mature structure. The Purkinje cell layer lies just underneath the molecular layer of the cerebellar cortex. It contains the neuronal cell bodies of the Purkinje cells that are arranged side by side in a single layer. Candelabrum interneurons are vertically oriented between the Purkinje cells. Purkinje neurons are inhibitory and provide the output of the cerebellar cortex through axons that project into the white matter. Extensive dendritic trees from the Purkinje cells extend upward in a single plane into the molecular layer where they synapse with parallel fibers of granule cells.
Identifier: GO:0021680
Parent terms: is a animal gross anatomical part developmental process; part of cerebellar cortex development
Child terms with annotated genes: cerebellar Purkinje cell layer maturation (2); cerebellar Purkinje cell layer morphogenesis (25)
Aspect: biological process
Evidence codes: IEA electronic annotation; IEP expression pattern; IGI genetic interaction; IMP mutant phenotype

Genes annotated directly (15):
- Aars1 (alanyl-tRNA synthetase 1): acts upstream of or within, IMP (results in development of cerebellum) PMID:16906134
- Agtpbp1 (ATP/GTP binding protein 1): acts upstream of or within, IMP PMID:21052544
- Atg7 (autophagy related 7): acts upstream of or within, IMP (results in development of cerebellar cortex) PMID:16625205; IMP PMID:20577052
- B4galt2 (UDP-Gal:betaGlcNAc beta 1,4- galactosyltransferase, polypeptide 2): acts upstream of or within, IMP PMID:19265195
- Cacna1a (calcium channel, voltage-dependent, P/Q type, alpha 1A subunit): acts upstream of or within, IMP (results in development of cerebellum Purkinje cell layer) PMID:1306163
- Faim2 (Fas apoptotic inhibitory molecule 2): involved in, IMP PMID:21957071
- Hspa5 (heat shock protein family A (Hsp70) member 5): involved in, IMP PMID:19816510
- Klhl1 (kelch-like 1): acts upstream of or within, IMP PMID:17005861
- Myh10 (myosin, heavy polypeptide 10, non-muscle): acts upstream of or within, IMP (results in development of cerebellum Purkinje cell layer) PMID:16481398
- Naglu (alpha-N-acetylglucosaminidase (Sanfilippo disease IIIB)): acts upstream of or within, IMP PMID:17712420
- Nfix (nuclear factor I/X): acts upstream of or within, IMP (results in development of cerebellum Purkinje cell layer) PMID:21800304
- Sez6 (seizure related gene 6): acts upstream of or within, IGI with Sez6l PMID:16814779; IGI with Sez6l2 PMID:16814779 | involved in, IEA
- Sez6l (seizure related 6 homolog like): acts upstream of or within, IGI with Sez6 PMID:16814779; IGI with Sez6l2 PMID:16814779 | involved in, IEA
- Sez6l2 (seizure related 6 homolog like 2): acts upstream of or within, IGI with Sez6 PMID:16814779; IGI with Sez6l PMID:16814779 | involved in, IEA
- Uqcrq (ubiquinol-cytochrome c reductase, complex III subunit VII): involved in, IEP PMID:16901643

Further genes annotated to more specific terms (24):
- Arcn1 (archain 1)
- Atp2b2 (ATPase, Ca++ transporting, plasma membrane 2)
- Atp7a (ATPase, copper transporting, alpha polypeptide)
- Atxn2 (ataxin 2)
- Cend1 (cell cycle exit and neuronal differentiation 1)
- Cntnap2 (contactin associated protein-like 2)
- Coq8b (coenzyme Q8B)
- Dll1 (delta like canonical Notch ligand 1)
- Foxp2 (forkhead box P2)
- Gba1 (glucosylceramidase beta 1)
- Herc1 (HECT and RLD domain containing E3 ubiquitin protein ligase family member 1)
- Kif14 (kinesin family member 14)
- Ldb1 (LIM domain binding 1)
- Lhx1 (LIM homeobox protein 1)
- Lhx5 (LIM homeobox protein 5)
- Psap (prosaposin)
- Rere (arginine glutamic acid dipeptide (RE) repeats)
- Rora (RAR-related orphan receptor alpha)
- Skor2 (SKI family transcriptional corepressor 2)
- Slc25a46 (solute carrier family 25, member 46)
- Sptbn2 (spectrin beta, non-erythrocytic 2)
- Ttc21b (tetratricopeptide repeat domain 21B)
- Ttll1 (tubulin tyrosine ligase-like 1)
- Whrn (whirlin)
